# Cytoplasmic ribosomal subunits (CRP)

Organism: Drosophila melanogaster
Source: FlyBase gene groups

Cytoplasmic small ribosomal subunit (RPS) (36):
RpS5a RpS2 Rack1 RpS16 RpS28b RpS18 RpS12 RpS15Aa RpS23 RpS3 RpS11 sta RpS21 RpS10b RpS3A RpS20 RpS19a RpS25 RpS30 RpS8 RpS5b RpS14b RpS15Ab RpS4 RpS15
RpS13 RpS26 RpS6 RpS29 RpS14a RpS7 RpS17 RpS24 RpS27A RpS27 RpS9

Cytoplasmic large ribosomal subunit - testis-specific variant (RPL-T) (51):
- RpL10 (Ribosomal protein L10)
- RpL10Aa (Ribosomal protein L10Aa)
- RpL11 (Ribosomal protein L11)
- RpL12 (Ribosomal protein L12)
- RpL13 (Ribosomal protein L13)
- RpL13A (Ribosomal protein L13A)
- RpL14 (Ribosomal protein L14)
- RpL15 (Ribosomal protein L15)
- RpL17 (Ribosomal protein L17)
- RpL18 (Ribosomal protein L18)
- RpL18A (Ribosomal protein L18A)
- RpL19 (Ribosomal protein L19)
- RpL21 (Ribosomal protein L21)
- RpL22-like (Ribosomal protein L22-like)
- RpL23 (Ribosomal protein L23)
- RpL23A (Ribosomal protein L23A)
- RpL24 (Ribosomal protein L24)
- RpL24-like (Ribosomal protein L24-like)
- RpL26 (Ribosomal protein L26)
- RpL27 (Ribosomal protein L27)
- RpL27A (Ribosomal protein L27A)
- RpL28 (Ribosomal protein L28)
- RpL29 (Ribosomal protein L29)
- RpL3 (Ribosomal protein L3)
- RpL30 (Ribosomal protein L30)
- RpL31 (Ribosomal protein L31)
- RpL32 (Ribosomal protein L32)
- RpL34a (Ribosomal protein L34a)
- RpL34b (Ribosomal protein L34b)
- RpL35 (Ribosomal protein L35)
- RpL35A (Ribosomal protein L35A)
- RpL36 (Ribosomal protein L36)
- RpL36A (Ribosomal protein L36A)
- RpL37-2 (Ribosomal protein L37-2)
- RpL37A (Ribosomal protein L37A)
- RpL38 (Ribosomal protein L38)
- RpL39 (Ribosomal protein L39)
- RpL4 (Ribosomal protein L4)
- RpL40 (Ribosomal protein L40)
- RpL41 (Ribosomal protein L41)
- RpL5 (Ribosomal protein L5)
- RpL6 (Ribosomal protein L6)
- RpL7 (Ribosomal protein L7)
- RpL7-like (Ribosomal protein L7-like)
- RpL7A (Ribosomal protein L7A)
- RpL8 (Ribosomal protein L8)
- RpL9 (Ribosomal protein L9)
- RpLP0 (Ribosomal protein LP0)
- RpLP0-like (Ribosomal protein LP0-like)
- RpLP1 (Ribosomal protein LP1)
- RpLP2 (Ribosomal protein LP2)

Cytoplasmic small ribosomal subunit - testis-specific variant (RPS-T) (37):
- RpS15Aa (Ribosomal protein S15Aa)
- RpS9 (Ribosomal protein S9)
- RpS28a (Ribosomal protein S28a)
- sta (stubarista)
- RpS13 (Ribosomal protein S13)
- RpS17 (Ribosomal protein S17)
- RpS19b (Ribosomal protein S19b)
- RpS16 (Ribosomal protein S16)
- RpS5a (Ribosomal protein S5a)
- RpS18 (Ribosomal protein S18)
- RpS4 (Ribosomal protein S4)
- RpS20 (Ribosomal protein S20)
- RpS3A (Ribosomal protein S3A)
- RpS15Ab (Ribosomal protein S15Ab)
- RpS2 (Ribosomal protein S2)
- RpS8 (Ribosomal protein S8)
- RpS25 (Ribosomal protein S25)
- RpS30 (Ribosomal protein S30)
- RpS14b (Ribosomal protein S14b)
- RpS5b (Ribosomal protein S5b)
- RpS24 (Ribosomal protein S24)
- RpS29 (Ribosomal protein S29)
- RpS14a (Ribosomal protein S14a)
- RpS27 (Ribosomal protein S27)
- RpS23 (Ribosomal protein S23)
- RpS27A (Ribosomal protein S27A)
- RpS7 (Ribosomal protein S7)
- RpS28-like (Ribosomal protein S28-like)
- RpS12 (Ribosomal protein S12)
- RpS26 (Ribosomal protein S26)
- RpS15 (Ribosomal protein S15)
- RpS11 (Ribosomal protein S11)
- RpS6 (Ribosomal protein S6)
- RpS3 (Ribosomal protein S3)
- Rack1 (Receptor of activated protein kinase C 1)
- RpS21 (Ribosomal protein S21)
- RpS10a (Ribosomal protein S10a)

Cytoplasmic large ribosomal subunit (RPL) (51):
RpL35 RpL6 RpL7 RpL36 RpLP1 RpL37A RpL19 RpL40 RpL10 RpL29 RpL13 RpL18 RpL11 RpL17 RpL32 RpL28 RpL9 RpL39 RpL27A RpL12 RpL21 RpLP2 RpL26 RpL10Ab RpL30
RpL4 RpL38 RpL24-like RpL18A RpL7-like RpL7A RpL23 RpL37-1 RpL8 RpL31 RpLP0-like RpL5 RpL41 RpL35A RpL13A RpL34a RpL3 RpL22 RpL14 RpL27 RpL15 RpL23A RpLP0 RpL34b RpL24
RpL36A

Identifier: FBgg0000141
Parent terms: subgroup of Ribosomal subunits (RP)
Child terms with annotated genes: Cytoplasmic small ribosomal subunit (RPS) (36); Cytoplasmic large ribosomal subunit - testis-specific variant (RPL-T) (51); Cytoplasmic small ribosomal subunit - testis-specific variant (RPS-T) (37); Cytoplasmic large ribosomal subunit (RPL) (51)
